# galactosyltransferase activity

Organism: Xenopus tropicalis
Source: Gene Ontology annotations
Aspect: molecular function
Evidence codes: IBA biological aspect of ancestor

Catalysis of the transfer of a galactosyl group to an acceptor molecule, typically another carbohydrate or a lipid.

Genes annotated directly: enables, IBA (6):
- b4galt2 (UDP-Gal:betaGlcNAc beta 1,4- galactosyltransferase, polypeptide 2)
- b4galt3 (beta-1,4-galactosyltransferase 3)
- b4galt3l1 (beta-1,4-galactosyltransferase 3-like 1)
- b4galt3l2 (UDP-Gal:betaGlcNAc beta 1,4- galactosyltransferase, polypeptide 3 like 2)
- b4galt4 (UDP-Gal:betaGlcNAc beta 1,4- galactosyltransferase, polypeptide 4)
- LOC116406683 (beta-1,4-galactosyltransferase 3-like)

Further genes annotated to more specific terms (35):
- b4galt1l (beta-1,4-galactosyltransferase 1-like)
- ugt8 (UDP glycosyltransferase 8)
- b4galt5 (UDP-Gal:betaGlcNAc beta 1,4- galactosyltransferase, polypeptide 5)
- b4galt7 (xylosylprotein beta 1,4-galactosyltransferase, polypeptide 7)
- colgalt2 (collagen beta(1-O)galactosyltransferase 2)
- b3galt2l (Beta-1,3-galactosyltransferase 2 like)
- LOC100486030 (glycoprotein-N-acetylgalactosamine 3-beta-galactosyltransferase 1)
- b3galt2l.9 (beta-1,3 galactosyltransferase 2 like gene 9)
- b3glct (beta 3-glucosyltransferase)
- b3galt2 (Beta-1,3-galactosyltransferase 2)
- b3galt2l.13 (beta-1,3 galactosyltransferase 2 like gene 13)
- LOC100486323 (glycoprotein-N-acetylgalactosamine 3-beta-galactosyltransferase 1)
- b3galt5.5 (Beta-1,3-galactosyltransferase 5 gene 5)
- b4galt1.2 (UDP-Gal:betaGlcNAc beta 1,4- galactosyltransferase, polypeptide 1, gene 2)
- b3galt6 (Beta-1,3-galactosyltransferase 6)
- LOC100485879 (glycoprotein-N-acetylgalactosamine 3-beta-galactosyltransferase 1)
- b3galt5l (beta-1,3-galactosyltransferase 5-like)
- b4galt1 (UDP-Gal:betaGlcNAc beta 1,4- galactosyltransferase, polypeptide 1, gene 1)
- b4galt6 (UDP-Gal:betaGlcNAc beta 1,4- galactosyltransferase, polypeptide 6)
- b3galt5.3 (Beta-1,3-galactosyltransferase 5 gene 3)
- LOC100486174 (glycoprotein-N-acetylgalactosamine 3-beta-galactosyltransferase 1)
- LOC101733959
- LOC116408582
- b3galt2l.10 (beta-1,3 galactosyltransferase 2 like gene 10)
- LOC101732799
- XB5871033 (provisional ortholog of core 1 synthase, glycoprotein-N-acetylgalactosamine 3-beta-galactosyltransferase 1)
- b3galt5.4 (beta-1,3-galactosyltransferase 5 gene 4)
- a4galt (alpha 1,4-galactosyltransferase (P blood group))
- b3galt5.2 (beta-1,3-galactosyltransferase 5 gene 2)
- c1galt1 (core 1 synthase, glycoprotein-N-acetylgalactosamine 3-beta-galactosyltransferase 1)
- b3galt1 (Beta-1,3-galactosyltransferase 1)
- b3galt5 (beta-1,3-galactosyltransferase 5 gene 1)
- colgalt1 (collagen beta(1-O)galactosyltransferase 1)
- LOC116409818
- LOC100489278

Identifier: GO:0008378
Parent terms: is a hexosyltransferase activity
Child terms with annotated genes: UDP-galactosyltransferase activity (40); beta-1,3-galactosyltransferase activity (24)
